Organism: Mus musculus
Source: miEAA, GO Annotations indirect mature

microRNAs (6):
mmu-miR-329-3p, mmu-miR-1927, mmu-miR-362-3p, mmu-miR-3110-5p, mmu-miR-362-5p, mmu-miR-5125

microRNA set: membrane repolarization during atrial cardiac muscle cell action potential (GO:0098914)
